GO0042809 vitamin d receptor binding
Rattus norvegicus, miEAA, miRWalk GO mature

microRNAs (2):
- rno-miR-27a-3p
- rno-miR-27b-3p
